# ABplapapa

Organism: Caenorhabditis elegans
Source: WormBase anatomy annotations

embryonic cell

Genes expressed here (5):
- egl-18 (Putative transcription factor egl-18): WBPaper00004833
- elt-6 (Transcription factor elt-6): WBPaper00004833
- hcp-3 (Histone H3-like centromeric protein hcp-3): uncertain, WBPaper00005281
- hlh-2 (Helix-loop-helix protein hlh-2): WBPaper00002826
- ten-1 (EGF-like domain-containing protein;Teneurin-1;Tox-GHH domain-containing protein): WBPaper00025239

Genes expressed here: WBPaper00040986 (28):
dpl-1, eef-1A.1, hmg-1.2, C25D7.10, dhhc-10, ceh-21, lin-26, pbrm-1, fkh-4, attf-2, aptf-4, cnd-1, nhr-25, egl-27, sma-9, mml-1, T22C8.3, R144.3, nfyb-1, F16B12.6, rbm-26, eor-1, mir-57, saeg-2, nob-1,
ceh-41, sup-37, dsl-1

Identifier: WBbt:0006677
Parent terms: is a embryonic cell
